Organism: Homo sapiens
Source: Probes & Drugs

Targets (4):
- ALDH1A1 (aldehyde dehydrogenase 1 family member A1): biochemical pActivity 4.75
- KMT2A (lysine methyltransferase 2A): biochemical pActivity 4.4
- MEN1 (menin 1): biochemical pActivity 4.4
- RORC (RAR related orphan receptor C): biochemical pActivity 6.85

Compound: WAY-624873
